Organism: Homo sapiens
Source: Enrichr library Enrichr Users Contributed Lists 2020
Set type: gene lists contributed by users
Resource: https://maayanlab.cloud/Enrichr

Genes (336):
ACAN IFITM2 COL1A2 EFNA3 RASL11B PDPN CLDN1 KCTD15 ALOX15B RPPH1 PDK1 LURAP1L TNFRSF10B TGFB1I1 KRT79 FBN2 CUBN MIR671 AK4P3 DYSF MMP1 CDH3 COL6A2 JAG1 LRRIQ3
BHLHE41 FLNA GBP3 RTP3 SULF2 PLTP PLCL2 EGR3 BMP7 GBP1 MATN2 LBH HR KRT5 KRT16 KRT4 NFATC1 MT1X PCDHA13 BCL11B WTIP PCDHGC3 IGFBP3 TIMP1 SLC2A10
IFITM3 SPARCL1 KCTD12 ALDH1A1 CACNA1C KRT14 PANX1 LRP1B PLP2 HLA-DQB2 COL5A1 SEMA6A SLC2A1 KRT77 MICOS10-NBL1 DSE CILP2 BACH2 PARVB FHL2 NUMBL DUSP2 ZNF703 NDRG1 RCN3
ST3GAL2 SLC16A3 ANXA8L1 BMP2 DHCR24 KDELR3 S100A14 LFNG SYNPO IL6R C1QL2 SSBP3 IVL P4HA1 MAP3K8 GLIPR1 PGF PTX3 CXCL12 TTC7B DAAM2 SLC1A4 GBP2 NNMT SGK1
OSGIN1 ARL2 SDSL CSF3R E2F2 FSCN1 DAND5 KLK10 S100A2 MFSD2A LAMB3 SLC25A48 PPP1R3G RASA4B IFITM1 RUNX3 IER5 ZFP36L1 SH2B2 LOXL2 SSPN RASGRF1 RNF19B GABRB3 KRT17
ISLR2 PDZK1IP1 SIMC1 TNFRSF10D EMP2 CYP1B1 GJB2 SPINK5 FAM167A TNFAIP3 STC2 S100A6 TTYH3 SERPINB4 APOBEC3G TGFBI TMC7 MTHFD2 TNFSF14 RYR1 KCNC3 ALDH3B2 SDCBP2 THEMIS2 LAMC2
TRIB1 GABBR2 SLC16A1 DSG3 SLC45A3 CDO1 VEGFA XDH CALD1 APOBEC3D CHI3L1 MALL LINC02210-CRHR1 ENPP2 RMRP C1R TSPAN18 IQSEC3 PID1 PCSK6 TNFRSF10C APOBEC3F KRT6A KCNE4 NAMPT
SLC39A14 PAPLN SEZ6L2 PTGES RASGEF1B PLAUR SNAI1 EGLN3 CRABP1 ROR2 HILPDA C1QL4 NKX3-1 CA9 TNFRSF1B OLFM4 LAMA4 OLFML3 ADAM33 BGN RASA3 SELE WIPF1 APOBEC3B ARHGAP23
FAM107B CCL20 APLP1 NTRK2 NREP SHC4 C1S ZCCHC18 NRP1 UNC13A AK4 NPR1 MSANTD3-TMEFF1 TPM2 ACTA2 GAN S100A8 CDK18 CTSH CCNA1 ETS1 PPFIA4 BYSL HLA-DQB1 GPR158
WDR86 PHLDB2 TNNT2 LYPD3 ZCCHC12 WDR74 BMP1 GADD45A FBLN7 TNFAIP6 GDF1 PKP1 ADAMTS2 HSPB3 PLXND1 PTHLH PSD3 SERPINB3 SLC35C1 CD69 TAGLN GABRP PPP1R14C MMP3 KRT6C
LPCAT2 PDLIM1 CEBPA A2M PNMA2 CCDC80 CYP26B1 GATA6 ZFAS1 ARG2 SERPINB7 ATP2C2 LDHA ZYX RGL1 HK2 MAFB ARSI GPR37L1 ORM2 OLFM2 MYH11 TUBGCP4 NMB CCDC71L
UNC5B ISG20 HSPG2 NOD2 SLPI COXFA4L2 GUCY1A2 TMEFF1 RASA4 MSN CAV1 MYT1 AQP3 MT2A CFB KRT6B TNFRSF10A MMP2 TCF19 BNC1 S100A9 NES FOXI1 FOLR1 OASL
ANXA8 PITPNM3 IL2RG CRHR1 CLGN ALPL CHST15 NBL1 SLC28A1 NXT1 VIM RSPO1 ERICH2 P2RY2 KIAA0513 HTR1D RNF144B PTGS2 ADAMTS9 ITPR3 STEAP3 SNAI2 APOBEC3H ORM1 SCGB3A2
EDN2 DNMBP SERPINB2 ATP8B4 SLC28A3 TRIB3 TNFRSF11B SLC39A8 ICAM4 TMEM51 CERCAM

Gene list: CD49f lo FACS sorted breast cancer cells from TNBC PDX
